Organism: Caenorhabditis elegans
Source: WormEnrichr library GO Biological Process AutoRIF Predicted zscore
Set type: genes predicted for the term from their co-expression with genes already linked to it

Genes (200):
act-2, ani-1, ani-2, apc-1, aptf-3, ari-1.4, aspm-1, athp-1, athp-2, brf-1, C08F8.3, C27D9.1, C28A5.1, C49F5.6, C50B6.3, C50E3.5, C50F2.2, cbd-1, ccep-97, cdc-25.1, cdk-1, cdt-2, ced-3, chs-1, citk-2,
cku-70, cpb-3, ctf-4, cye-1, cyk-4, czw-1, D1044.6, deps-1, dgtr-1, dna-2, dnsn-1, drp-1, drsh-1, dsb-2, dscc-1, dsh-2, duo-1, duo-3, dut-1, ect-2, efl-1, egc-2, egg-3, emb-5, ergo-1,
eri-1, F23D12.2, F26G1.1, F33E11.3, F40F8.11, F41G3.6, F46B6.5, F52B5.2, F54E12.2, F56C9.6, F56D2.2, gla-3, gld-3, gldr-2, glh-3, glp-1, gon-4, gsox-1, H04D03.2, hat-1, hcf-1, hcp-1, hcp-2, hcp-4, hcp-6,
herd-1, him-1, him-17, hira-1, hpo-40, hrde-1, hrpk-2, hsr-9, htp-3, icp-1, ifet-1, ima-1, imb-2, ints-2, ints-7, isw-1, K09E3.7, K11H3.4, K12D12.5, klc-1, klp-19, let-99, lex-1, lin-5, lin-54,
lotr-1, mbtr-1, mcm-10, mcm-2, mcm-3, mcm-4, mcm-7, meg-4, mel-28, memi-1, memi-2, mes-4, mip-1, mip-2, mre-11, msh-2, msh-6, mut-7, nasp-2, nefr-1, nemp-1, nmy-2, nop-1, nos-1, npp-10,
npp-14, npp-15, npp-21, npp-3, npp-5, npp-6, npp-8, ntl-2.2, orc-1, orc-4, pash-1, pid-5, pig-1, plk-1, pold-1, pole-1, R09A8.2, R119.1, rad-51, rcor-1, rga-3, rif-1.1, rme-2, rmh-1, rnr-1,
rod-1, rsa-2, scc-1, sep-1, set-24, sin-3, smc-3, smc-4, smc-5, smc-6, smgl-2, snpc-1.2, snpc-4, spd-2, spd-5, spt-16, sqv-5, srgp-1, sumv-1, sun-1, T05F1.2, T07C4.3, T24D1.2, tbc-2, tbcd-1,
tim-1, top-2, trcs-2, ubq-1, ubr-5, ulp-1, ulp-2, usip-1, W03C9.2, W06B4.1, wago-1, wapl-1, wdr-5.3, wee-1.3, xpf-1, Y14H12B.2, Y24F12A.1, Y43E12A.3, Y53F4B.9, ythc-2, zen-4, ztf-20, zwl-1, zyg-12, zyg-9

Gene set: mitotic spindle organization (GO:0007052)
